# PBX2 (PBX homeobox 2)

Organism: Homo sapiens
Source: ChEA3 tissue library, pancreas
Content: genes co-expressed with the factor in samples of this tissue

Co-expressed genes (300):
SSC4D, ZMYM3, CADM4, IGDCC4, TGIF2, LLGL1, ZBTB12, COL4A5, PLCG1, SBK1, MEX3A, PRRC2A, TMEM178A, IGDCC3, FAM171A2, LRRN1, NIPSNAP1, FZD2, TCF3, ADAMTS7, KHSRP, CTPS2, NLGN2, AGPAT1, PURG,
TCF7L1, AC104131.1, NLGN4X, MDK, KDM1A, PATZ1, KDM5B, ARHGEF19, FIGNL2, RCOR2, NYNRIN, SEPTIN8, IGLON5, PCDHB2, SMIM10L2B, PCDHA12, ARID3A, IGF2, VANGL2, SOX11, HIC2, SMO, CTXN1, MSL1, CBX2,
FOXA1, PIP4K2B, PRR5-ARHGAP8, DDX39B, GTF2H4, MOGS, PTMS, ARID3B, LAMB1, HNRNPA0, HNRNPUL1, RCC2, GATA4, LARP4B, MGAT3, PCDHGB4, EPHB4, PLPPR3, MAN2B1, C2CD4C, GOLGA2P10, IFT140, UBQLN4, PRKCSH, ZNF532,
BRSK1, SMARCD2, FRAS1, CARM1, RCN1P2, KDM6A, IGF2BP1, DBN1, MOXD1, ASIC1, CPXM1, HMGA2, LYPD6, IGSF3, EMID1, RAD1P2, LHFPL1, TNFRSF10B, ANOS1, CLDN6, SPINDOC, FZD7, ZNF512B, BCAM, PCGF2,
DDAH2, NINL, CTB-50L17.10, IGF2BP2, COL4A6, RBFOX2, E2F5, TBC1D16, MAPK12, LAMA1, RP4-669L17.8, CTD-2313D3.1, CDK16, HEPH, NDST1, PTPRS, RP11-344E13.1, CH17-478G19.2, GAL3ST3, RTN4R, FKBP10, DCAF7, ATXN7L3, AJUBA, SHROOM2,
CD276, GPC2, KCNJ4, PTPRF, MMP15, MAML1, RP11-692N5.2, BAG6, PLCD1, SMARCD1, FREM2, ZNF764, CUL7, SELENON, MYCN, FAM131B, FGD1, SMIM10L2A, TTYH1, LRRC4B, SEMA6B, SOX9, ANKRD52, CRAMP1, MVB12B,
ISX, PPT2, AMOT, CABLES2, PDIA5, QPRT, GFRA3, TEAD2, CALB1, TUBB4A, TET3, TMEFF1, ASXL1, SERPINF2, RNF44, RP11-350D17.3, ZNF740, ACSF2, CCDC85C, MARCKSL1, TTLL4, PLA2G3, PALM, RP11-667M19.9, HYAL2,
GYG2, DPYSL5, SINHCAF, SCUBE3, GPC4, CDK2, ADCY6, TUBB2B, ECE1, DPY19L3, PHC1, ILF3, PMEL, NFE2L3, RNFT1P3, FRMD4A, TYRO3, SERPINA11, NAP1L1P1, SLC7A3, GTF2IP4, ACSS3, ART5, NOL4L, KRT19P1,
COL18A1, NACC1, CKAP4, AKT1, SEMA6C, NRXN3, SERINC5, CCDC120, CNN2, EXOC7, DLL1, PCBP4, CNOT3, FGFR2, NR2F6, RPRM, ADGRL3, CTNND2, PLEKHA8, SUFU, SOX2, DDX42, MN1, B4GALNT4, ZNF768,
DTX4, COL26A1, ADGRA3, LIMK1, AMOTL2, ZNF703, PLEKHG5, VWCE, CBARP, TIA1, MEGF8, MFAP2, SOX21, LINGO1, CDH3, KRT8P36, WSB1, LINC00265-2P, ZBED4, ADAMTS16, HSPG2, FSTL1, CGN, PRDM16, WFDC2,
GTF2I, RP11-104C4.4, PPP1R26, AL034550.1, SOX12, QARS, NREP, PRMT2IP, LSS, CPZ, EFS, FBN3, WDR86, AUTS2, TUBB, GATA6, LMX1B, ISYNA1, CRISPLD1, TOB2, PLEKHG4B, TRPC4AP, GUCA1A, HOXA1, CHD4,
IGFBP2, MDFI, MOV10, SMTNL2, MEX3D, WWC2, PRKAB2, CAMSAP3, CELSR2, DNMT3B, FGF11, RHOU, ACTG1, PARD6G, ASAP3, CASK, TRIM24, YAP1, FGFR4, CLSTN3, FOXK2, CACNG6, CTD-2054N24.1, FBLN1, ANKS1A
